GOBP_REGULATION_OF_RESPONSE_TO_OXIDATIVE_STRESS
Mus musculus, MSigDB 2026.2.Mm, GO biological process

regulation of response to oxidative stress

Exact source: GO:1902882

Members (47):
Adcyap1r1, Tsc1, Gch1, Sesn2, Tbc1d24, Ggt7, Met, Hspb1, Sesn1, Usp25, Macroh2a1, Prkn, Hdac6, Reg3b, Aifm2, Atp7a, Rbx1, Selenon, Nfe2l2, Pink1, Mapkap1, Mt2, Oxr1, Ncoa7, Scly,
Rnf146, Slc7a11, Meak7, Mctp1, Stox1, Fbln5, Prnp, Epor, Slc25a14, Cd36, Alox5, Tldc2, Trpm2, Abcd1, Pnpla8, Mt1, Atox1, Keap1, Fut8, Dhfr, Fads2, Sesn3
